Organism: Drosophila melanogaster
Source: Gene Ontology annotations
Aspect: biological process
Evidence codes: IBA biological aspect of ancestor; IDA direct assay; IEA electronic annotation; ISS sequence or structural similarity; NAS non-traceable author statement

Genes annotated directly (6):
- CG34056 (uncharacterized protein): involved in, IDA PMID:16128800
- GlcAT-S (Glucuronyltransferase S): involved in, NAS PMID:12511570; IEA
- CG2975 (uncharacterized protein): involved in, IDA PMID:16128800
- GlcAT-P (Glucuronyltransferase P): involved in, NAS PMID:12511570; IEA
- CG8708 (uncharacterized protein): involved in, IDA PMID:16128800
- Uggt (UDP-glucose-glycoprotein glucosyltransferase): involved in, IDA PMID:7729408; IEA

Genes annotated directly: involved in, IEA (27):
- Alg2 (ALG2, alpha-1,3/1,6-mannosyltransferase)
- beta3GalTII (beta-1,3-Galactosyltransferase II)
- botv (brother of tout-velu)
- brn (brainiac)
- CG11357 (uncharacterized protein)
- CG30036 (uncharacterized protein)
- CG30037 (uncharacterized protein)
- CG3038 (uncharacterized protein)
- CG3253 (uncharacterized protein)
- CG33303 (uncharacterized protein)
- CG8668 (uncharacterized protein)
- CG8673 (uncharacterized protein)
- CG9662 (uncharacterized protein)
- Dpm3 (Dolichyl-phosphate mannosyltransferase subunit 3)
- FucT6 (alpha1,6-fucosyltransferase)
- FucTA (alpha1,3-fucosyltransferase A)
- FucTB (alpha1,3-fucosyltransferase B)
- FucTC (alpha1,3-fucosyltransferase C)
- FucTD (alpha1,3-fucosyltransferase D)
- GalT1 (beta1,3-galactosyltransferase 1)
- GlcAT-I (Glucuronyltransferase I)
- Mgat1 (Mannosyl (alpha-1,3-)-glycoprotein beta-1,2-N-acetylglucosaminyltransferase)
- SiaT (Sialyltransferase)
- sotv (sister of tout-velu)
- Stt3A (Catalytic subunit 3A of the oligosaccharyltransferase complex)
- Stt3B (Catalytic subunit 3B of the oligosaccharyltransferase complex)
- ttv (tout-velu)

Genes annotated directly: involved in, IBA (4):
- Alg1 (ALG1, chitobiosyldiphosphodolichol beta-mannosyltransferase)
- Alg3 (ALG3, alpha-1,3- mannosyltransferase)
- Gmppb (GDP-mannose pyrophosphorylase B)
- Tango14 (Transport and Golgi organization 14)

Genes annotated directly: involved in, ISS (4):
CG34452 Dpm1 CG34451 CG9536

Further genes annotated to more specific terms (99):
Alg10, Alg11, Alg12, Alg13, Alg14, Alg7, Alg9, alpha-Man-Ia, alpha-Man-Ib, alpha-Man-IIa, alpha-Man-IIb, beta4GalNAcTA, beta4GalT7, C1GalTA, CG10000, CG12715, CG12910, CG15385, CG15651, CG31139, CG31460, CG3149, CG31743, CG31776, CG31915,
CG33774, CG3631, CG3655, CG5276, CG6659, CG7304, CG7579, CG7840, CG9395, Chpf, Chsy, Csgalnact, Dad1, Dpm2, ENGase, Eogt, fdl, fng, GCS1, GCS2alpha, GCS2beta, Gnptab, gny, Hexo1, Hexo2,
Hs2st, Hs3st-A, Hs3st-B, Hs6st, Hsepi, kud, meigo, Mgat2, Mgat4a, Mgat4b, ninaA, NTPase, O-fut1, O-fut2, Oga, Ost48, OstDelta, Ostgamma, oxt, Papst2, Pgant1, Pgant2, Pgant3, Pgant35A, Pgant4,
Pgant5, Pgant6, Pgant7, Pgant8, Pgant9, Plod, Pmm2, rt, rumi, sff, sfl, sgl, shams, sll, Sulf1, sxc, Tmtc1, Tmtc2, Tmtc3, Tmtc4, tw, wol, xit, Xxylt

GO term: glycoprotein biosynthetic process
The chemical reactions and pathways resulting in the formation of glycoproteins, a protein that contains covalently bound glycose (i.e. monosaccharide) residues; the glycose occurs most commonly as oligosaccharide or fairly small polysaccharide but occasionally as monosaccharide.
Identifier: GO:0009101
Synonyms: glycoprotein anabolism; glycoprotein biosynthesis; glycoprotein formation; glycoprotein synthesis
Parent terms: is a macromolecule biosynthetic process; is a glycoprotein metabolic process; is a carbohydrate derivative biosynthetic process
Child terms with annotated genes: protein N-linked glycosylation (67); N-glycan processing (29); protein O-linked glycosylation (60); protein C-linked glycosylation (1); proteoglycan biosynthetic process (26); protein post-translational transfer of dolichol-linked oligosaccharide (1); protein co-translational transfer of dolichol-linked oligosaccharide (2)
